Organism: Homo sapiens
Source: Harmonizome dataset ENCODE Transcription Factor Targets (part 3 of 4)
Set type: transcription factor
Association: target gene-transcription factor associations by binding of transcription factor near transcription start site of gene
Measurement: transcription factor DNA-binding by ChIP-seq

Genes, continued:
MPZ, MPZL1, MPZL2, MPZL3, MRC1, MRE11, MRFAP1, MRGBP, MRGPRE, MRGPRG, MRGPRX3, MRI1, MRM1, MRM3, MRNIP, MROH2A, MROH8, MRPL1, MRPL10, MRPL11, MRPL12, MRPL13, MRPL14, MRPL15, MRPL16,
MRPL17, MRPL18, MRPL2, MRPL20, MRPL21, MRPL22, MRPL24, MRPL27, MRPL28, MRPL30, MRPL32, MRPL33, MRPL34, MRPL35, MRPL36, MRPL38, MRPL39, MRPL4, MRPL41, MRPL43, MRPL44, MRPL47, MRPL51, MRPL52, MRPL53,
MRPL55, MRPL57, MRPL58, MRPL9, MRPS12, MRPS14, MRPS15, MRPS16, MRPS17, MRPS18B, MRPS18C, MRPS22, MRPS23, MRPS25, MRPS27, MRPS30, MRPS31, MRPS33, MRPS35, MRPS5, MRPS7, MRPS9, MRRF, MRS2, MRTFA,
MRTFB, MRTO4, MS4A2, MS4A3, MSANTD1, MSANTD2, MSH3, MSH4, MSH5, MSH6, MSI2, MSL1, MSL2, MSL3, MSMB, MSMO1, MSRB1, MSRB2, MSRB3, MST1, MST1P2, MSTO1, MSTO2P, MTA2, MTA3,
MTAP, MTARC2, MTBP, MTCH1, MTCH2, MTDH, MTERF3, MTERF4, MTF1, MTF2, MTFP1, MTFR1, MTFR1L, MTFR2, MTG1, MTHFD1, MTHFD2, MTHFR, MTHFS, MTHFSD, MTIF2, MTMR1, MTMR10, MTMR12, MTMR14,
MTMR2, MTMR4, MTMR6, MTMR9, MTNAP1, MTO1, MTOR, MTPAP, MTR, MTREX, MTRF1, MTRF1L, MTRFR, MTRR, MTSS1, MTTP, MTURN, MTUS1, MTX2, MUC1, MUC13, MUC20, MUC6, MUL1, MUM1,
MUS81, MUSK, MUTYH, MVB12A, MVB12B, MVD, MVK, MX2, MXD1, MXD3, MYADM, MYB, MYBBP1A, MYBL1, MYBL2, MYBPC3, MYBPHL, MYC, MYCBP, MYCBP2, MYCT1, MYD88, MYG1, MYH10, MYH7B,
MYH9, MYL12A, MYL12B, MYL3, MYL4, MYL6, MYL6B, MYL7, MYL9, MYLIP, MYLK-AS1, MYLK3, MYLK4, MYNN, MYO15B, MYO18A, MYO19, MYO1A, MYO1C, MYO1D, MYO1F, MYO1G, MYO1H, MYO5C, MYO6,
MYO9A, MYO9B, MYORG, MYOT, MYPN, MYPOP, MYRFL, MYSM1, MZT1, N4BP1, N4BP2, N4BP2L1, N4BP2L2, NAA10, NAA15, NAA16, NAA20, NAA25, NAA30, NAA35, NAA38, NAA50, NAA60, NAA80, NAAA,
NAALADL1, NAB1, NABP1, NABP2, NACA, NACAD, NACC1, NADK, NADK2, NADSYN1, NAE1, NAF1, NAGA, NAGK, NAGLU, NAGPA, NAGS, NAIF1, NAIP, NAMPT, NANOG, NANOS1, NANOS2, NANP, NANS,
NAP1L1, NAP1L4, NAP1L5, NAPA, NAPB, NAPEPLD, NAPG, NAPRT, NARF, NARS1, NASP, NAT10, NAT8, NAT9, NATD1, NAV1, NBAS, NBEAL1, NBEAL2, NBN, NBPF1, NBPF3, NBR1, NBR2, NCAM2,
NCAPD2, NCAPD3, NCAPG, NCAPG2, NCAPH, NCAPH2, NCBP1, NCBP2, NCBP3, NCDN, NCF1, NCF2, NCKAP1, NCKAP1L, NCKIPSD, NCLN, NCOA3, NCOA4, NCOA5, NCOA7, NCOR1, NCSTN, NDC1, NDC80, NDE1,
NDEL1, NDFIP1, NDFIP2, NDOR1, NDRG1, NDRG3, NDST2, NDUFA1, NDUFA10, NDUFA11, NDUFA12, NDUFA13, NDUFA2, NDUFA3, NDUFA5, NDUFA6, NDUFA7, NDUFA9, NDUFAB1, NDUFAF1, NDUFAF3, NDUFAF4, NDUFAF7, NDUFAF8, NDUFB10,
NDUFB11, NDUFB3, NDUFB4, NDUFB5, NDUFB6, NDUFB7, NDUFB8, NDUFB9, NDUFC1, NDUFC2, NDUFC2-KCTD14, NDUFS1, NDUFS2, NDUFS3, NDUFS4, NDUFS5, NDUFS7, NDUFS8, NDUFV1, NDUFV2, NDUFV3, NEAT1, NECAB2, NECAB3, NECAP1,
NECAP2, NECTIN2, NEDD1, NEDD4, NEDD4L, NEIL1, NEIL2, NEIL3, NEK1, NEK11, NEK2, NEK3, NEK4, NEK7, NEK8, NEK9, NELFA, NELFB, NEMF, NEMP1, NEMP2, NENF, NEPNP, NEU1, NEU3,
NEURL1B, NEURL2, NEURL3, NEURL4, NEXN, NF1, NF2, NFAM1, NFAT5, NFATC2, NFATC2IP, NFATC3, NFATC4, NFE2, NFE2L1, NFE2L2, NFE2L3, NFIA, NFIL3, NFIX, NFKB1, NFKB2, NFKBIB, NFKBIE, NFKBIL1,
NFKBIZ, NFS1, NFU1, NFX1, NFXL1, NFYA, NFYB, NFYC, NGB, NGDN, NGRN, NHEJ1, NHERF1, NHERF4, NHLRC2, NHLRC3, NHLRC4, NHP2, NIBAN1, NICN1, NIF3L1, NIN, NINJ1, NINL, NIP7,
NIPA1, NIPAL1, NIPAL2, NIPBL, NIPSNAP2, NIPSNAP3A, NISCH, NIT1, NIT2, NKAIN3, NKAP, NKAPD1, NKAPL, NKIRAS2, NKPD1, NKTR, NKX1-2, NKX2-6, NLGN2, NLK, NLN, NLRC4, NLRP3, NLRP6, NLRX1,
NMB, NMD3, NME1, NME2, NME4, NME6, NME7, NMI, NMNAT3, NMRAL1, NMRAL2P, NMRK1, NMRK2, NMT1, NMT2, NOA1, NOAZFP, NOB1, NOC3L, NOCT, NOL11, NOL12, NOL3, NOL4L, NOL6,
NOLC1, NOMO1, NONO, NOP10, NOP14, NOP14-AS1, NOP16, NOP53, NOP56, NOP58, NOP9, NOPCHAP1, NOS2, NOS3, NOSIP, NOVA1, NOX1, NOXA1, NPAS4, NPAT, NPC1, NPC1L1, NPC2, NPEPL1, NPEPPS,
NPHP3, NPL, NPM1, NPPA-AS1, NPRL2, NPRL3, NPTN, NQO1, NQO2, NR0B2, NR1D1, NR1D2, NR1H2, NR1H3, NR2C1, NR2C2, NR2F1, NR3C1, NR3C2, NR4A2, NR5A2, NR6A1, NRAP, NRBP1, NRDC,
NRF1, NRGN, NRIP1, NRIP3, NRL, NRM, NRN1L, NRROS, NRTN, NRXN3, NSD1, NSD3, NSDHL, NSFL1C, NSL1, NSMAF, NSMCE1, NSMCE3, NSMCE4A, NSMF, NSRP1, NSUN3, NSUN4, NSUN5, NSUN6,
NT5C, NT5C2, NT5C3A, NT5C3B, NT5DC1, NT5DC3, NT5M, NTMT1, NTN3, NUAK1, NUB1, NUBP1, NUBPL, NUCB1, NUCB2, NUCKS1, NUCLEOLIN, NUDC, NUDCD1, NUDCD2, NUDCD3, NUDT13, NUDT15, NUDT16L2P, NUDT17,
NUDT18, NUDT19, NUDT2, NUDT21, NUDT22, NUDT3, NUDT4, NUDT4B, NUDT5, NUDT6, NUDT8, NUDT9, NUF2, NUFIP1, NUFIP2, NUMA1, NUMB, NUMBL, NUP107, NUP153, NUP155, NUP160, NUP188, NUP205, NUP210,
NUP210L, NUP35, NUP54, NUP58, NUP62, NUP62CL, NUP85, NUP88, NUP98, NUPR1, NUS1, NUSAP1, NUTF2, NVL, NXF1, NXN, NXPE2, NXPE3, NXPE4, NXT1, NXT2, NYAP1, OAF, OARD1, OAS3,
OASL, OAT, OAZ1, OAZ2, OBI1, OBSL1, OCRL, ODAD1, ODAD3, ODAD4, ODC1, ODF1, ODF2L, ODR4, OFD1, OGA, OGDH, OGFOD1, OGFOD2, OGFOD3, OGFRL1, OGG1, OGT, OIP5, OIP5-AS1,
OLA1, OLFM1, OLFML2A, OLMALINC, OLR1, OPA1, OPHN1, OPRD1, OPRL1, OPTC, OPTN, OR10AD1, OR10H5, OR10J1, OR2AT4, OR2C3, OR2H2, OR2M3, OR2S2, OR2T4, OR2W1, OR2W3, OR4C6, OR4E2, OR4K17,
OR4N5, OR51B2, OR51B4, OR51M1, OR52A1, OR6K2, OR6P1, OR6X1, OR8U1, ORAI1, ORAI2, ORAI3, ORC1, ORC2, ORC5, ORC6, ORMDL3, OS9, OSBP, OSBPL11, OSBPL2, OSBPL3, OSBPL7, OSBPL8, OSCAR,
OSCP1, OSER1, OSGEP, OSGEPL1, OSGIN2, OSM, OST4, OSTC, OSTF1, OSTM1, OTOP2, OTOP3, OTOS, OTUD1, OTUD3, OTUD4, OTUD5, OTUD6B, OTUD7B, OXA1L, OXCT1, OXLD1, OXNAD1, OXSR1, P2RX1,
P2RX3, P2RX4, P2RX6, P2RX7, P2RY1, P2RY14, P2RY6, P3H1, P3H2, P4HA1, P4HA2, P4HB, P4HTM, PABIR1, PABIR2, PABIR3, PABPC1, PABPC4, PACC1, PACRG, PACRGL, PACS2, PACSIN1, PACSIN2, PACSIN3,
PADI3, PADI4, PAF1, PAFAH1B1, PAFAH1B2, PAFAH1B3, PAFAH2, PAICS, PAIP1, PAIP2, PAIP2B, PAK1IP1, PAK2, PAK4, PAK6, PALB2, PALD1, PALM3, PALS1, PAM, PAN2, PAN3, PAN3-AS1, PANK2, PANK3,
PANK4, PANX2, PANX3, PAPOLA, PAPOLG, PAPSS1, PAPSS2, PAQR3, PAQR5, PAQR6, PAQR7, PARD6B, PARD6G, PARK7, PARL, PARN, PARP1, PARP11, PARP12, PARP14, PARP16, PARP2, PARP3, PARP4, PARS2,
PARVB, PASK, PATL1, PATZ1, PAWR, PAX3, PAX9, PAXBP1, PAXBP1-AS1, PBDC1, PBLD, PBRM1, PBX4, PBXIP1, PC, PCBD2, PCBP1, PCBP1-AS1, PCBP2, PCCA, PCCB, PCDH7, PCDHGA1, PCDHGC4, PCDHGC5,
PCED1A, PCED1B, PCF11, PCGF1, PCGF2, PCGF5, PCID2, PCIF1, PCK1, PCK2, PCM1, PCMT1, PCMTD1, PCNA, PCNP, PCNT, PCNX1, PCNX2, PCNX3, PCNX4, PCP2, PCSK1N, PCSK4, PCSK9, PCTP,
PCYOX1, PCYOX1L, PCYT1A, PCYT1B, PCYT2, PDAP1, PDC, PDCD1, PDCD10, PDCD1LG2, PDCD2, PDCD2L, PDCD4, PDCD5, PDCD6IP, PDCD7, PDCL, PDCL3, PDE12, PDE2A, PDE4A, PDE4DIP, PDE6A, PDE6B, PDE6D,
PDE6G, PDE6H, PDE7A, PDE8A, PDF, PDGFB, PDGFRB, PDGFRL, PDHA1, PDHB, PDHX, PDIA2, PDIA3, PDIA4, PDIA5, PDIA6, PDIK1L, PDK1, PDLIM2, PDLIM7, PDP1, PDP2, PDPK1, PDRG1, PDS5A,
PDS5B, PDSS1, PDSS2, PDXDC1, PDXK, PDZD11, PDZD7, PDZD8, PDZK1, PEAK1, PEAR1, PEBP1, PECAM1, PECR, PEDS1, PEF1, PEG3, PELI1, PELO, PELP1, PER1, PER2, PES1, PET100, PET117,
PEX1, PEX11A, PEX11B, PEX11G, PEX12, PEX13, PEX16, PEX19, PEX2, PEX3, PEX5, PEX6, PEX7, PF4, PFAS, PFDN1, PFDN2, PFDN5, PFDN6, PFKFB1, PFKFB2, PFKFB4, PFKL, PFKM, PFKP,
PFN1, PFN3, PGA5, PGAP6, PGBD4, PGBD5, PGC, PGD, PGF, PGGT1B, PGK1, PGLS, PGLYRP2, PGM2, PGM2L1, PGM3, PGP, PGPEP1, PGRMC2, PGS1, PHACTR2, PHAF1, PHB2, PHC1, PHC2,
PHC3, PHETA1, PHETA2, PHF12, PHF13, PHF14, PHF19, PHF2, PHF20, PHF20L1, PHF21A, PHF21B, PHF23, PHF5A, PHF6, PHF7, PHF8, PHGDH, PHGR1, PHIP, PHKA1, PHKA2, PHKB, PHKG1, PHLDA1,
PHLDA2, PHLDB1, PHLDB3, PHLPP1, PHOSPHO1, PHOSPHO2, PHOSPHO2-KLHL23, PHPT1, PHTF1, PHTF2, PHYH, PHYHD1, PHYKPL, PI16, PI4K2A, PI4K2B, PI4KA, PI4KB, PIAS1, PIAS2, PIAS3, PIBF1, PICALM, PIERCE2, PIF1,
PIGA, PIGB, PIGC, PIGF, PIGG, PIGH, PIGL, PIGM, PIGN, PIGP, PIGQ, PIGS, PIGT, PIGU, PIGV, PIGW, PIGY, PIH1D1, PIH1D2, PIK3AP1, PIK3C3, PIK3CA, PIK3CB, PIK3CG, PIK3IP1,
PIK3R1, PIK3R2, PIK3R3, PIK3R5, PIK3R6, PIKFYVE, PILRA, PILRB, PIM1, PIM2, PIM3, PIMREG, PIN1, PIN4, PINK1, PINLYP, PINX1, PIP4K2A, PIP4K2B, PIP4K2C, PIP4P1, PIP4P2, PIP5K1A, PIP5K1B, PIP5K1C,
PIR, PIR-FIGF, PIRT, PISD, PITHD1, PITPNA, PITPNC1, PITRM1, PIWIL4, PJA1, PJA2, PKD1L1-AS1, PKD1L2, PKD1L3, PKD2, PKD2L2, PKDCC, PKHD1L1, PKIA, PKIB, PKIG, PKLR, PKM, PKN1, PKN2,
PKNOX1, PKP2, PLA1A, PLA2G10, PLA2G15, PLA2G1B, PLA2G2E, PLA2G3, PLA2G4A, PLA2G4C, PLA2G6, PLAA, PLAAT3, PLAAT5, PLAC8, PLAG1, PLAGL2, PLAT, PLAUR, PLBD2, PLCB2, PLCB3, PLCD3, PLCG1, PLCL2,
PLD1, PLD2, PLEK, PLEK2, PLEKHA2, PLEKHA4, PLEKHA6, PLEKHA8, PLEKHB2, PLEKHF2, PLEKHG2, PLEKHG3, PLEKHG5, PLEKHG6, PLEKHH3, PLEKHJ1, PLEKHM1, PLEKHM2, PLEKHM3, PLEKHO1, PLEKHO2, PLEKHS1, PLET1, PLGRKT, PLIN2,
PLIN3, PLIN5, PLK1, PLK3, PLK4, PLN, PLOD1, PLP2, PLPBP, PLPP1, PLPP5, PLPP7, PLRG1, PLSCR1, PLSCR2, PLSCR4, PLTP, PLVAP, PLXDC1, PLXNA1, PLXNB3, PLXNC1, PMAIP1, PMF1, PMF1-BGLAP,
PML, PMM1, PMM2, PMPCB, PMS2, PMVK, PNISR, PNKP, PNMA1, PNMT, PNN, PNO1, PNP, PNPLA6, PNPLA7, PNPLA8, PNPO, PNPT1, PNRC1, PNRC2, POC1A, POC5, POFUT1, POFUT4, POGK,
POGLUT1, POGLUT2, POGLUT3, POGZ, POLA1, POLA2, POLD1, POLDIP2, POLDIP3, POLE, POLE3, POLG, POLH, POLI, POLK, POLL, POLM, POLN, POLQ, POLR1A, POLR1B, POLR1C, POLR1D, POLR1F, POLR2A,
POLR2B, POLR2C, POLR2E, POLR2F, POLR2G, POLR2H, POLR2I, POLR2K, POLR3A, POLR3B, POLR3C, POLR3E, POLR3F, POLR3G, POLR3GL, POLR3H, POLR3K, POM121, POMGNT2, POMK, POMP, POMT2, PON1, PON3, POP1,
POP4, POP7, POPDC2, POR, PORCN, POT1, POU2F1, POU2F2, POU3F2, POU4F1, POU6F1, PP2D1, PPA1, PPAN, PPAN-P2RY11, PPARD, PPAT, PPBPP2, PPCDC, PPCS, PPDPF, PPEF2, PPFIA1, PPFIA3, PPFIA4,
PPHLN1, PPIB, PPID, PPIF, PPIG, PPIH, PPIL1, PPIL2, PPIL3, PPIL4, PPIL6, PPIP5K2, PPM1A, PPM1B, PPM1D, PPM1E, PPM1G, PPM1K, PPM1N, PPME1, PPOX, PPP1CA, PPP1CB, PPP1CC, PPP1R10,
PPP1R11, PPP1R12A, PPP1R12B, PPP1R12C, PPP1R13B, PPP1R14A, PPP1R14B, PPP1R15A, PPP1R15B, PPP1R16A, PPP1R18, PPP1R2, PPP1R21, PPP1R2C, PPP1R35, PPP1R36, PPP1R37, PPP1R3B, PPP1R3C, PPP1R3E, PPP1R3F, PPP1R42, PPP1R7, PPP1R8, PPP1R9B,
PPP2CA, PPP2CB, PPP2R1A, PPP2R1B, PPP2R2A, PPP2R2D, PPP2R3A, PPP2R3C, PPP2R5A, PPP2R5B, PPP2R5E, PPP3CA, PPP3CB, PPP3CC, PPP3R1, PPP4C, PPP4R1, PPP4R2, PPP4R3A, PPP4R3B, PPP5C, PPP6C, PPP6R1, PPP6R2, PPP6R3,
PPRC1, PPT2, PPWD1, PPY, PQBP1, PRADC1, PRAF2, PRAG1, PRAM1, PRAP1, PRC1, PRCC, PRCP, PRDM1, PRDM10, PRDM10-DT, PRDM11, PRDM15, PRDM2, PRDM4, PRDM9, PRDX1, PRDX2, PRDX3, PRDX6,
PREB, PRELID1, PRELID2, PRELID3A, PRELID3B, PREP, PREPL, PREX1, PRF1, PRG2, PRG3, PRG4, PRH1-PRR4, PRICKLE3, PRIM1, PRIM2, PRIMPOL, PRKAA1, PRKAB1, PRKAB2, PRKAG1, PRKAR1A, PRKAR1B, PRKCB, PRKCD,
PRKCE, PRKCI, PRKCSH, PRKD2, PRKDC, PRKG1, PRKN, PRKY, PRMT1, PRMT2IP, PRMT5, PRMT7, PROCR, PRODH, PROKR1, PRORP, PROS1, PROSER1, PROSER2, PRP4K, PRPF18, PRPF31, PRPF38B, PRPF4, PRPF40A,
PRPF40B, PRPF6, PRPH2, PRPS1, PRPSAP1, PRPSAP2, PRR11, PRR12, PRR13, PRR14, PRR14L, PRR15L, PRR19, PRR3, PRR30, PRR9, PRRC1, PRRC2A, PRRC2B, PRRC2C, PRRG2, PRRG4, PRRT1, PRRT3, PRSS41,
PRSS50, PRSS51, PRSS57, PRSS8, PRTG, PRTN3, PRUNE1, PRX, PRXL2A, PRXL2B, PRXL2C, PSAP, PSAT1, PSD, PSD3, PSEN2, PSENEN, PSIP1, PSKH1, PSMA2, PSMA3-AS1, PSMA4, PSMA5, PSMA6, PSMB1,
PSMB10, PSMB11, PSMB2, PSMB4, PSMB5, PSMB6, PSMB7, PSMB8, PSMB9, PSMC2, PSMC3IP, PSMC4, PSMC5, PSMC6, PSMD1, PSMD10, PSMD11, PSMD12, PSMD13, PSMD14, PSMD3, PSMD4, PSMD5, PSMD6, PSMD7,
PSMD8, PSMD9, PSME1, PSME2, PSME3, PSME3IP1, PSME4, PSMF1, PSMG1, PSMG2, PSMG3, PSMG4, PSPC1, PSPH, PSPN, PSRC1, PSTK, PTAR1, PTBP1, PTBP2, PTBP3, PTCD2, PTCD3, PTCH1, PTDSS1,
PTDSS2, PTEN, PTER, PTGDR2, PTGDS, PTGER2, PTGER4, PTGES2, PTGES3, PTGES3L, PTGIR, PTGR1, PTGR2, PTGR3, PTGS1, PTGS2, PTH2, PTK2B, PTK6, PTMA, PTMS, PTOV1, PTP4A1, PTP4A2, PTP4A3,
PTPA, PTPMT1, PTPN1, PTPN11, PTPN12, PTPN13, PTPN18, PTPN2, PTPN23, PTPN3, PTPN4, PTPN7, PTPN9, PTPRA, PTPRC, PTPRE, PTPRH, PTPRJ, PTPRS, PTPRVP, PTRH2, PTRHD1, PTS, PTTG1, PTTG1IP,
PUF60, PUM1, PUM2, PUM3, PURB, PURG, PUS1, PUS10, PUS7L, PUSL1, PVR, PWP2, PWWP2A, PWWP2B, PXK, PXMP2, PXMP4, PXN, PXT1, PXYLP1, PYCARD, PYCR2, PYCR3, PYDC1, PYGO2,
PYROXD1, PYROXD2, PYURF, PZP, QARS, QPCTL, QPRT, QRICH1, QSER1, QSOX2, QTGAL, QTRT1, QTRT2, R3HCC1L, R3HDM1, R3HDM2, R3HDM4, RAB10, RAB11A, RAB11FIP1, RAB11FIP2, RAB11FIP3, RAB12, RAB13, RAB14,
RAB15, RAB17, RAB18, RAB19, RAB1A, RAB1B, RAB21, RAB22A, RAB24, RAB26, RAB29, RAB2A, RAB2B, RAB30, RAB31, RAB33A, RAB33B, RAB38, RAB3A, RAB3GAP2, RAB3IL1, RAB40C, RAB42, RAB4A, RAB4B,
RAB5A, RAB5B, RAB5C, RAB5IF, RAB6A, RAB7A, RAB7B, RAB8A, RAB8B, RAB9A, RABAC1, RABEP1, RABEP2, RABEPK, RABGAP1L, RABGEF1, RABGGTA, RABGGTB, RABL6, RAC1, RAC2, RACGAP1, RACK1, RAD1, RAD17,
RAD18, RAD21, RAD21-AS1, RAD23A, RAD23B, RAD50, RAD51, RAD51B, RAD51C, RAD51D, RAD52, RAD54B, RAD54L, RAD54L2, RADX, RAF1, RAG1, RAG2, RAI1, RALA, RALB, RALBP1, RALGAPA2, RALGAPB, RALGDS,
RALGPS2, RALY, RAMAC, RAMP1, RANBP1, RANBP10, RANBP2, RANBP6, RANBP9, RANGAP1, RAP1A, RAP1B, RAP2A, RAP2B, RAP2C, RAPGEF6, RARA, RARRES1, RASA1, RASA3, RASAL1, RASAL2, RASD1, RASEF, RASGEF1C,
RASGRP2, RASGRP4, RASIP1, RASL11A, RASL11B, RASSF1, RASSF2, RASSF3, RASSF4, RASSF7, RAVER1, RB1, RB1CC1, RBBP4, RBBP6, RBBP7, RBCK1, RBIS, RBKS, RBL2, RBM10, RBM12, RBM12B, RBM15, RBM15B,
RBM17, RBM18, RBM25, RBM26, RBM27, RBM3, RBM33, RBM38, RBM39, RBM41, RBM42, RBM43, RBM45, RBM48, RBM4B, RBM5, RBM6, RBMS2, RBMX, RBMX2, RBMXL1, RBP2, RBPMS2, RBX1, RC3H1,
RC3H2, RCAN1, RCAN3, RCAN3AS, RCBTB1, RCBTB2, RCC1L, RCC2, RCCD1, RCE1, RCHY1, RCL1, RCN1, RCN2, RCN3, RCOR1, RCOR3, RCSD1, RDH10, RDH11, RDH12, RDH14, RDH5, RDM1, RDX,
REC8, RECQL, RECQL4, RECQL5, REEP2, REEP3, REEP4, REEP5, REEP6, REL, RELA, RELB, RELCH, RELL1, RELT, REM2, REPS1, REPS2, RER1, RESF1, REST, RETREG2, RETREG3, REV1, REV3L,
REXO1, REXO2, REXO4, RFC1, RFC2, RFC3, RFC4, RFESD, RFFL, RFK, RFNG, RFPL2, RFT1, RFWD3, RFX1, RFX3, RFX4, RFX5, RFX7, RFXANK, RFXAP, RGCC, RGPD5, RGPD8, RGS1,
RGS10, RGS11, RGS12, RGS13, RGS14, RGS16, RGS18, RGS2, RGS20, RGS9BP, RHAG, RHBDD1, RHBDD2, RHBDD3, RHBDF2, RHCE, RHD, RHEB, RHEBL1, RHNO1, RHOA, RHOB, RHOBTB2, RHOBTB3, RHOD,
RHOF, RHOG, RHOH, RHOT1, RHOT2, RHPN1, RHPN2, RIBC1, RIBC2, RIC1, RIC8B, RICTOR, RIDA, RIF1, RIGI, RIIAD1, RILP, RILPL2, RIMKLB, RIMOC1, RINT1, RIOK2, RIOK3, RIOX1, RIOX2,
RIPK1, RIPK2, RIPOR1, RIPOR3, RIPPLY1, RIPPLY3, RITA1, RLBP1, RLF, RLIG1, RLIM, RLN3, RMC1, RMDN1, RMDN3, RMI1, RMI2, RMND1, RMND5A, RMND5B, RMP64, RMRP, RNASE1, RNASE13, RNASE2,
RNASE4, RNASE6, RNASE7, RNASEH2A, RNASEH2B, RNASEH2C, RNASEK, RNASEL, RND2, RNF10, RNF103, RNF103-CHMP3, RNF11, RNF111, RNF115, RNF121, RNF123, RNF126, RNF128, RNF138, RNF139, RNF141, RNF144B, RNF145, RNF146,
RNF149, RNF157, RNF166, RNF167, RNF168, RNF169, RNF17, RNF170, RNF181, RNF185, RNF186, RNF187, RNF19A, RNF19B, RNF2, RNF20, RNF217, RNF224, RNF24, RNF26, RNF31, RNF34, RNF40, RNF43, RNF44,
RNF5, RNF5P1, RNF6, RNF7, RNF8, RNFT1, RNFT2, RNGTT, RNMT, RNPC3, RNPEP, RNPEPL1, RNPS1, RNU11, RNU12, RNU4ATAC, RNU6ATAC, RO60, ROBO3, ROCK1, ROCK2, ROGDI, ROM1, ROMO1, ROPN1L,
RP9, RP9P, RPA1, RPA2, RPA3, RPAIN, RPAP1, RPAP2, RPAP3, RPF1, RPGRIP1L, RPIA, RPL10, RPL10A, RPL11, RPL13, RPL13A, RPL18, RPL18A, RPL19, RPL21, RPL22, RPL22L1, RPL23, RPL23A,
RPL24, RPL26, RPL27, RPL28, RPL3, RPL30, RPL31, RPL34, RPL35, RPL35A, RPL36, RPL36A, RPL36A-HNRNPH2, RPL36AL, RPL37, RPL37A, RPL38, RPL39, RPL3L, RPL4, RPL41, RPL5, RPL6, RPL7, RPL7A,
RPL7L1, RPL8, RPL9, RPLP0, RPLP1, RPN2, RPP14, RPP25, RPP30, RPP38, RPP40, RPPH1, RPRD1B, RPRD2, RPS10, RPS11, RPS12, RPS13, RPS14, RPS15, RPS16, RPS17, RPS18, RPS19, RPS19BP1,
RPS2, RPS20, RPS24, RPS25, RPS26, RPS27, RPS27A, RPS28, RPS29, RPS3, RPS3A, RPS4X, RPS5, RPS6, RPS6KA1, RPS6KA2, RPS6KA3, RPS6KA5, RPS6KB1, RPS6KB2, RPS6KC1, RPS6KL1, RPS7, RPS8, RPS9,
RPSA, RPTOR, RPUSD1, RPUSD2, RPUSD3, RRAD, RRAGA, RRAGB, RRAGC, RRAGD, RRAS, RRBP1, RREB1, RRM1, RRM2, RRN3, RRP1, RRP12, RRP15, RRP1B, RRP8, RRP9, RRS1, RS1, RSAD1,
RSAD2, RSBN1, RSBN1L, RSF1, RSL1D1, RSPH1, RSPH3, RSPRY1, RSRC1, RSRC2, RSRP1, RSU1, RTCA, RTEL1, RTF1, RTL10, RTN2, RTN3, RTN4RL1, RTN4RL2, RTRAF, RTTN, RUBCN, RUFY1, RUFY3,
RUMY1, RUNDC1, RUNDC3B, RUNX1, RUNX3, RUSF1, RWDD1, RWDD2A, RWDD2B, RWDD3, RWDD4, RXFP4, RYBP, S100A10, S100A11, S100A14, S100A4, S100A6, S100PBP, S100Z, S1PR1, S1PR2, S1PR5, SAA3P, SAAL1,
SACK1A, SACK1D, SACK1E, SACK1F, SACK1G, SACM1L, SAE1, SAFB, SAFB2, SAMD1, SAMD10, SAMD12, SAMD12-AS1, SAMD14, SAMD15, SAMD4B, SAMHD1, SAMSN1, SANBR, SAP130, SAP25, SAP30, SAP30BP, SAP30L, SAPCD1,
SAPCD2, SAR1B, SARAF, SARS1, SARS2, SART1, SART3, SASS6, SAT1, SAT2, SAXO2, SAXO6, SAYSD1, SBDS, SBDSP1, SBF1, SBF2, SBK3, SBNO2, SC5D, SCAF1, SCAF11, SCAF4, SCAF8, SCAI,
SCAMP1, SCAMP2, SCAMP4, SCAND1, SCAP, SCARB1, SCARB2, SCARNA13, SCARNA17, SCARNA2, SCD, SCD5, SCEL, SCFD1, SCFD2, SCGB1C1, SCLY, SCMH1, SCN2B, SCN9A, SCNM1, SCO1, SCO2, SCPEP1, SCRG1,
SCRIB, SCRN1, SCRN2, SCRN3, SCRT1, SCUBE2, SCYL1, SCYL2, SCYL3, SDAD1, SDC1, SDC4P, SDCBP, SDE2, SDF2L1, SDF4, SDHA, SDHAF1, SDHAF2, SDHAF3, SDHAF4, SDHC, SDHD, SDR39U1, SDS,
SDSL, SEBOX, SEC11C, SEC13, SEC14L1, SEC14L2, SEC14L4, SEC14L5, SEC16A, SEC22A, SEC22B, SEC22C, SEC23A, SEC23IP, SEC24A, SEC24B, SEC24B-AS1, SEC24C, SEC31A, SEC31B, SEC61A1, SEC61A2, SEC61B, SEC61G, SEC62,
SECISBP2, SEH1L, SEL1L, SELE, SELENBP1, SELENOI, SELENOK, SELENOM, SELENOO, SELENOS, SELENOW, SELL, SELPLG, SEM1, SEMA3B, SEMA3C, SEMA4B, SEMA4F, SEMA6C, SENP1, SENP2, SENP3, SENP5, SENP7, SENP8,
SEPHS2, SEPSECS, SEPTIN1, SEPTIN11, SEPTIN2, SEPTIN4, SEPTIN7, SEPTIN8, SERAC1, SERBP1, SERF2, SERGEF, SERHL, SERINC1, SERINC2, SERINC3, SERINC4, SERINC5, SERP1, SERPINA3, SERPINB1, SERPINB10, SERPINB2, SERPINB6, SERPINB7,
SERPINB9, SERPINC1, SERPIND1, SERPINE3, SERPINI1, SERTAD2, SERTAD3, SESN2, SESN3, SET, SETD1A, SETD1B, SETD2, SETD3, SETD4, SETD5, SETD6, SETD7, SETDB1, SETDB2, SETMAR, SETX, SEZ6, SF3A1, SF3A2,
SF3A3, SF3B1, SF3B2, SF3B3, SF3B4, SF3B5, SF3B6, SFI1, SFMBT1, SFPQ, SFR1, SFRP5, SFSWAP, SFT2D1, SFT2D2, SFT2D3, SFXN1, SFXN2, SFXN3, SFXN4, SFXN5, SGCA, SGCG, SGF29, SGIP1,
SGK1, SGK3, SGMS1, SGO1, SGPL1, SGPP1, SGSH, SGTA, SGTB, SH2B1, SH2B3, SH2D3C, SH2D4B, SH3BGRL, SH3BGRL2, SH3BP2, SH3BP5L, SH3D19, SH3GL1, SH3GL3, SH3GLB1, SH3GLB2, SH3KBP1, SH3RF1, SH3TC2,
SH3YL1, SHANK3, SHARPIN, SHB, SHC1, SHC3, SHCBP1, SHCBP1L, SHF, SHFL, SHISA5, SHISA7, SHISAL1, SHKBP1, SHLD1, SHLD2, SHMT1, SHMT2, SHOC2, SHOX2, SHPK, SHQ1, SIAE, SIAH2, SIDT2,
SIGLEC1, SIGLEC10, SIGLEC15, SIGLEC5, SIGMAR1, SIK3, SIKE1, SIL1, SIMC1, SIN3A, SIN3B, SINHCAF, SIPA1, SIPA1L1, SIRAL2, SIRT1, SIRT2, SIRT3, SIRT5, SIRT6, SIT1, SIVA1, SIX1, SIX2, SIX5

Gene set: GATA1
GATA binding protein 1 (globin transcription factor 1). This gene encodes a protein which belongs to the GATA family of transcription factors. The protein plays an important role in erythroid development by regulating the switch of fetal hemoglobin to adult hemoglobin. Mutations in this gene have been associated with X-linked dyserythropoietic anemia and thrombocytopenia. [provided by RefSeq, Jul 2008] (NCBI Entrez Gene Database, 2623)
Link: http://www.ncbi.nlm.nih.gov/gene/2623
